Gene list: sex determination (GO:0007530)
Species: Danio rerio
Database: FishEnrichr library GO Biological Process GeneRIF Predicted zscore
Set type: genes predicted for the term from their co-expression with genes already linked to it

Genes (90):
- piwil2 (piwi-like RNA-mediated gene silencing 2)
- cnp (2',3'-cyclic nucleotide 3' phosphodiesterase)
- nusap1 (nucleolar and spindle associated protein 1)
- dazl (deleted in azoospermia like)
- ddx4 (DEAD-box helicase 4)
- dnaaf4 (dynein axonemal assembly factor 4)
- prmt6 (protein arginine methyltransferase 6)
- slc25a25a (solute carrier family 25 member 25a)
- daw1 (dynein assembly factor with WD repeats 1)
- aurkb (aurora kinase B)
- nptx2a (neuronal pentraxin 2a)
- cdkl1 (cyclin dependent kinase like 1 (CDC2 related kinase))
- stk36 (serine/threonine kinase 36 (fused homolog, Drosophila))
- ruvbl1 (RuvB-like AAA ATPase 1)
- enpp2 (ectonucleotide pyrophosphatase/phosphodiesterase 2)
- ncln (nicalin)
- hells (helicase, lymphoid specific)
- odad3 (outer dynein arm docking complex subunit 3)
- pgr (progesterone receptor)
- foxj1a (forkhead box J1a)
- dtl (denticleless E3 ubiquitin protein ligase adapter)
- top2a (DNA topoisomerase II alpha)
- bmb (brambleberry)
- cep72 (centrosomal protein 72)
- drc4 (dynein regulatory complex subunit 4)
- bbip1 (BBSome interacting protein 1)
- irag2 (inositol 1,4,5-triphosphate receptor associated 2)
- mos (MOS proto-oncogene, serine/threonine kinase)
- ahi1 (Abelson helper integration site 1)
- gsdf (gonadal somatic cell derived factor)
- ca15b (carbonic anhydrase 15b)
- ofd1 (OFD1 centriole and centriolar satellite protein)
- kif11 (kinesin family member 11)
- tbp (TATA box binding protein)
- sass6 (SAS-6 centriolar assembly protein)
- fdx1b (ferredoxin 1b)
- aldh1a2 (aldehyde dehydrogenase 1 family, member A2)
- brca2 (BRCA2 DNA repair associated)
- aurka (aurora kinase A)
- ncaph (non-SMC condensin I complex, subunit H)
- unga (uracil DNA glycosylase a)
- wee1 (WEE1 G2 checkpoint kinase)
- hmmr (hyaluronan mediated motility receptor)
- cdk1 (cyclin dependent kinase 1)
- ahctf1 (AT-hook containing transcription factor 1)
- aspm (assembly factor for spindle microtubules)
- cetn4 (centrin 4)
- racgap1 (Rac GTPase activating protein 1)
- mustn1a (musculoskeletal, embryonic nuclear protein 1a)
- zar1 (zygote arrest 1)
- cfap53 (cilia and flagella associated protein 53)
- mid1ip1l (MID1 interacting protein 1, like)
- cfap298 (cilia and flagella associated protein 298)
- cyp11a1.2 (cytochrome P450 family 11 subfamily A member 1, tandem duplicate 2)
- elavl2 (ELAV like RNA binding protein 2)
- tmem67 (transmembrane protein 67)
- ift54 (intraflagellar transport 54)
- prok2 (prokineticin 2)
- cdk2 (cyclin dependent kinase 2)
- buc (bucky ball)
- plk1 (polo-like kinase 1 (Drosophila))
- kif17 (kinesin family member 17)
- amh (anti-Mullerian hormone)
- map9 (microtubule-associated protein 9)
- dnaaf11 (dynein axonemal assembly factor 11)
- avd (avidin)
- micall2a (mical-like 2a)
- esco2 (establishment of sister chromatid cohesion N-acetyltransferase 2)
- mkks (MKKS centrosomal shuttling protein)
- cc2d2a (coiled-coil and C2 domain containing 2A)
- cftr (CF transmembrane conductance regulator)
- ttk (ttk protein kinase)
- gdf9 (growth differentiation factor 9)
- asz1 (ankyrin repeat, SAM and basic leucine zipper domain containing 1)
- sycp1 (synaptonemal complex protein 1)
- cnpy1 (canopy FGF signaling regulator 1)
- ttll3 (tubulin tyrosine ligase-like family, member 3)
- micall2b (mical-like 2b)
- dmrt1 (doublesex and mab-3 related transcription factor 1)
- ift56 (intraflagellar transport 56)
- slc2a10 (solute carrier family 2 member 10)
- casp2 (caspase 2, apoptosis-related cysteine peptidase)
- cpap (centrosome assembly and centriole elongation protein)
- ruvbl2 (RuvB-like AAA ATPase 2)
- ift88 (intraflagellar transport 88 homolog)
- gtpbp3 (GTP binding protein 3, mitochondrial)
- ehd1b (EH domain containing 1b)
- caprin2 (caprin family member 2)
- anln (anillin, actin binding protein)
- dzip1l (DAZ interacting zinc finger protein 1 like)
